GO term: intramolecular phosphotransferase activity
Species: Candida albicans SC5314
Database: Gene Ontology annotations
Description: Catalysis of the transfer of a phosphate group from one position to another within a single molecule.
Identifier: GO:0016868
Synonyms: intramolecular transferase activity, phosphotransferases; phosphomutase activity; phosphotransferase activity, with regeneration of donors, apparently catalyzing intramolecular transfers
Parent terms: is a intramolecular transferase activity
Child terms with annotated genes: phosphoacetylglucosamine mutase activity (1); phosphoglucomutase activity (1); phosphomannomutase activity (1); phosphoglycerate mutase activity (2); phosphopentomutase activity (1)
Aspect: molecular function
Evidence codes: IEA electronic annotation

Genes annotated directly (3):
- PGM2 (phosphoglucomutase): enables, IEA
- CAALFM_C307490WA (phosphoribomutase): enables, IEA
- GPM2 (Gpm2p): enables, IEA

Further genes annotated to more specific terms (3):
- PMM1 (phosphomannomutase)
- AGM1 (phosphoacetylglucosamine mutase)
- GPM1 (phosphoglycerate mutase)
